# optokinetic behavior

Organism: Gallus gallus
Source: Gene Ontology annotations
Aspect: biological process
Evidence codes: IEA electronic annotation

The behavior of an organism pertaining to movement of the eyes and of objects in the visual field, as in nystagmus.

Genes annotated directly (2):
- HOXA1 (homeobox A1): involved in, IEA
- OPN4 (opsin 4): involved in, IEA

Identifier: GO:0007634
Synonyms: optokinetic behaviour
Parent terms: is a visual behavior
